# DNA duplex unwinding (GO:0032508)

Organism: Caenorhabditis elegans
Source: WormEnrichr library Coexpression Predicted GO Biological Process 2018
Set type: genes predicted for the term from their co-expression with genes already linked to it

Genes (200):
aap-1, acly-2, ani-1, ani-2, apc-1, apc-17, aspm-1, athp-2, atl-1, atm-1, bmk-1, C17G10.1, catp-6, cdk-11.1, cec-10, ced-3, cep-1, chl-1, cin-4, cku-70, clk-2, cmtr-1, coh-3, coh-4, cpb-3,
crml-1, cua-1, cye-1, cyp-31A2, cyp-31A3, czw-1, dcr-1, dhc-1, dna-2, dog-1, drh-3, drp-1, ect-2, eel-1, egg-4, egl-45, ego-1, elli-1, elpc-1, eri-1, F25G6.9, F26F2.7, F44E7.4, F52C6.3, fbf-1,
fcd-2, gcn-2, gex-3, gla-3, glh-2, glp-1, gly-14, gon-4, hcp-1, hcp-2, hcp-4, him-1, him-17, him-6, hira-1, hrde-1, hsr-9, htp-3, icp-1, ima-1, ima-2, imb-3, immt-2, ints-1, ints-2,
ipla-3, isw-1, K12D12.5, kca-1, klp-18, klp-19, let-363, let-99, lex-1, lin-5, luc-7L3, mel-28, met-2, mlst-8, mre-11, mrp-4, mrp-7, msh-2, msh-5, msh-6, mtr-4, mus-101, mut-14, mut-7, nfi-1,
nfx-1, nmy-2, nop-1, nos-1, npp-10, npp-14, npp-15, npp-21, npp-3, npp-6, npp-9, ntl-2.2, ocrl-1, orc-1, par-4, parg-1, parn-1, pash-1, pgap-1, plk-1, plk-2, pms-2, pold-1, pole-1, polh-1,
polq-1, prde-1, prg-1, prp-8, psme-4, puf-8, R05D3.12, rad-50, rcor-1, rde-1, rga-3, rict-1, rme-2, rnp-8, rod-1, rpn-2, rrf-3, rsa-2, rtel-1, sart-3, scc-1, scc-2, scc-3, sdha-2, sel-5,
sep-1, set-9, sin-3, sinh-1, smc-4, smg-3, smg-8, smgl-1, smgl-2, spd-1, spd-2, spd-5, sqv-5, srgp-1, such-1, sun-1, T16G12.6, tat-3, tbc-2, tbcd-1, tbck-1, thoc-2, tim-1, toe-1, top-3A,
top-3B, tpp-2, tra-2, trr-1, uba-1, uba-2, ubr-1, ubr-5, ufd-3, vha-7, vps-16, vps-18, wago-4, wee-1.3, wrn-1, xpb-1, xpc-1, xpf-1, Y48C3A.20, Y57A10A.31, ZK973.1, znfx-1, zwl-1, zyg-12, zyg-9
